Gene list: Congenital dyserythropoietic anemia type III ORPHA:98870
Species: Homo sapiens
Database: Enrichr library Orphanet Augmented 2021
Set type: genes associated with a disease
Resource: http://www.orphadata.org/

Genes (101):
- ARHGAP11A (Rho GTPase activating protein 11A)
- ASPM (assembly factor for spindle microtubules)
- AURKA (aurora kinase A)
- AURKB (aurora kinase B)
- BIRC5 (baculoviral IAP repeat containing 5)
- BRIP1 (BRCA1 interacting DNA helicase 1)
- BUB1 (BUB1 mitotic checkpoint serine/threonine kinase)
- BUB1B (BUB1 mitotic checkpoint serine/threonine kinase B)
- CCNA2 (cyclin A2)
- CCNB1 (cyclin B1)
- CCNB2 (cyclin B2)
- CDC20 (cell division cycle 20)
- CDC25C (cell division cycle 25C)
- CDC45 (cell division cycle 45)
- CDC6 (cell division cycle 6)
- CDCA2 (cell division cycle associated 2)
- CDCA5 (cell division cycle associated 5)
- CDCA8 (cell division cycle associated 8)
- CDK1 (cyclin dependent kinase 1)
- CENPA (centromere protein A)
- CENPE (centromere protein E)
- CENPF (centromere protein F)
- CENPI (centromere protein I)
- CEP55 (centrosomal protein 55)
- CHEK1 (checkpoint kinase 1)
- CIP2A (cellular inhibitor of PP2A)
- CKAP2L (cytoskeleton associated protein 2L)
- CLSPN (claspin)
- DEPDC1 (DEP domain containing 1)
- DEPDC1B (DEP domain containing 1B)
- DIAPH3 (diaphanous related formin 3)
- DLGAP5 (DLG associated protein 5)
- DTL (denticleless E3 ubiquitin protein ligase adapter)
- E2F7 (E2F transcription factor 7)
- ECT2 (epithelial cell transforming 2)
- ERCC6L (ERCC excision repair 6 like DNA helicase)
- ESCO2 (establishment of sister chromatid cohesion N-acetyltransferase 2)
- ESPL1 (extra spindle pole bodies like 1, separase)
- EXO1 (exonuclease 1)
- FANCI (FA complementation group I)
- FOXM1 (forkhead box M1)
- GINS1 (GINS complex subunit 1)
- GTSE1 (G2 and S-phase expressed 1)
- HASPIN (histone H3 associated protein kinase)
- HJURP (Holliday junction recognition protein)
- HMMR (hyaluronan mediated motility receptor)
- IQGAP3 (IQ motif containing GTPase activating protein 3)
- KIF11 (kinesin family member 11)
- KIF14 (kinesin family member 14)
- KIF15 (kinesin family member 15)
- KIF18A (kinesin family member 18A)
- KIF18B (kinesin family member 18B)
- KIF20A (kinesin family member 20A)
- KIF23 (kinesin family member 23)
- KIF2C (kinesin family member 2C)
- KIF4A (kinesin family member 4A)
- KIFC1 (kinesin family member C1)
- KNL1 (kinetochore scaffold 1)
- MAD2L1 (mitotic arrest deficient 2 like 1)
- MCM10 (minichromosome maintenance 10 replication initiation factor)
- MCM4 (minichromosome maintenance complex component 4)
- MELK (maternal embryonic leucine zipper kinase)
- MKI67 (marker of proliferation Ki-67)
- MND1 (meiotic nuclear divisions 1)
- NCAPG (non-SMC condensin I complex subunit G)
- NCAPG2 (non-SMC condensin II complex subunit G2)
- NCAPH (non-SMC condensin I complex subunit H)
- NDC80 (NDC80 kinetochore complex component)
- NEIL3 (nei like DNA glycosylase 3)
- NEK2 (NIMA related kinase 2)
- NUF2 (NUF2 component of NDC80 kinetochore complex)
- NUSAP1 (nucleolar and spindle associated protein 1)
- ORC1 (origin recognition complex subunit 1)
- PARPBP (PARP1 binding protein)
- PBK (PDZ binding kinase)
- PLK1 (polo like kinase 1)
- PLK4 (polo like kinase 4)
- POLQ (DNA polymerase theta)
- PRC1 (protein regulator of cytokinesis 1)
- PRR11 (proline rich 11)
- RACGAP1 (Rac GTPase activating protein 1)
- RAD51 (RAD51 recombinase)
- RAD51AP1 (RAD51 associated protein 1)
- RRM2 (ribonucleotide reductase regulatory subunit M2)
- SACK1D (scaffolding CK1 anchoring protein D)
- SGO1 (shugoshin 1)
- SGO2 (shugoshin 2)
- SHCBP1 (SHC binding and spindle associated 1)
- SKA3 (spindle and kinetochore associated complex subunit 3)
- SMC4 (structural maintenance of chromosomes 4)
- STIL (STIL centriolar assembly protein)
- TICRR (TOPBP1 interacting checkpoint and replication regulator)
- TOP2A (DNA topoisomerase II alpha)
- TPX2 (TPX2 microtubule nucleation factor)
- TRIP13 (thyroid hormone receptor interactor 13)
- TROAP (trophinin associated protein)
- TTK (TTK protein kinase)
- UBE2C (ubiquitin conjugating enzyme E2 C)
- UHRF1 (ubiquitin like with PHD and ring finger domains 1)
- WDHD1 (WD repeat and HMG-box DNA binding protein 1)
- ZWINT (ZW10 interacting kinetochore protein)
